Gene set: histone acetylation (GO:0016573)
Species: Caenorhabditis elegans
Database: WormEnrichr library GO Biological Process AutoRIF Predicted zscore
Set type: genes predicted for the term from their co-expression with genes already linked to it

Genes (200):
aap-1, adr-1, afd-1, ama-1, ani-1, anoh-2, apc-1, apc-17, apr-1, arrd-4, athp-2, atm-1, B0511.12, baz-2, bet-1, bet-2, bltp-2, bmk-1, brf-1, C06A5.3, C06B8.7, C16H3.3, C50F2.2, C52B9.8, cam-1,
capg-1, cbp-1, cdc-14, cdc-25.2, cdh-4, ceh-20, ceh-44, ceh-58, chd-1, chd-3, chd-7, cip-2A, citk-1, citk-2, cls-3, cnt-2, coh-1, csk-1, daf-1, daf-15, daf-19, dcap-2, ddr-2, din-1, dip-2,
dnc-1, dpy-21, dpy-22, dpy-27, dpy-28, ebax-1, edc-4, efn-4, egl-27, emb-5, epc-1, epg-7, evl-14, eya-1, F12F6.1, F25G6.1, F31A3.5, F46H5.4, F52G3.1, F54B3.1, fcd-2, flcn-1, gcn-2, gei-4, gei-6,
gei-8, gon-4, grdn-1, grk-1, hcp-6, him-1, hmp-1, hmp-2, hmr-1, igcm-3, inx-3, isw-1, jmjd-1.2, jmjd-2, K06B9.4, K09F5.6, K10C3.4, kal-1, klp-20, lat-1, ldb-1, let-19, let-363, let-418, let-502,
let-526, let-711, let-765, lgl-1, lin-13, lin-49, lin-59, lst-6, lsy-12, mab-20, magi-1, mbk-2, mel-11, mig-38, mix-1, miz-1, mrck-1, mtk-1, mtm-3, mtm-5, nfi-1, nlr-1, noca-1, npp-21, nsy-1,
nurf-1, osm-3, pac-1, pbrm-1, pis-1, pkn-1, pole-1, pop-1, pqe-1, pqn-41, pqn-65, pqn-80, pqn-87, prp-8, ptp-3, R04E5.8, rad-54.L2, rbr-2, rgr-1, rig-4, rin-1, sam-10, sax-3, sax-7, scc-1,
scc-3, sdc-1, sdc-3, set-16, sftb-1, sin-3, smc-3, smc-4, smk-1, snrp-200, snx-27, sor-1, spat-3, spc-1, spdl-1, spr-5, src-1, ssl-1, sur-2, swsn-4, swsn-7, syd-2, T09B4.5, T24B8.7, taf-1,
tam-1, tcl-2, ten-1, thoc-2, tol-1, top-2, tra-2, tres-1, trpp-9, trr-1, ubr-4, ubr-5, unc-26, unc-40, unc-71, unc-84, vab-1, W05H9.2, wnk-1, xnp-1, xpo-1, Y49A10A.2, zfp-1, ztf-18, ztf-8
